# cytoskeletal protein-membrane anchor activity

Organism: Candida parapsilosis CDC317
Source: Gene Ontology annotations
Aspect: molecular function
Evidence codes: IEA electronic annotation

The binding activity of a molecule that brings together a cytoskeletal protein or protein complex and a plasma membrane lipid or membrane-associated protein, in order to maintain the localization of the cytoskeleton at a specific cortical membrane location.

Genes annotated directly (2):
- BZZ1 (Bzz1p): enables, IEA
- HOF1 (formin-binding protein): enables, IEA

Identifier: GO:0106006
Synonyms: cytoskeletal protein to membrane recruiting activity
Parent terms: is a cytoskeletal adaptor activity; is a protein-membrane adaptor activity
